Organism: Homo sapiens
Source: Enrichr library DisGeNET
Set type: genes associated with a disease
Resource: https://www.disgenet.org

Genes (9):
- KCNH2 (potassium voltage-gated channel subfamily H member 2)
- DRD2 (dopamine receptor D2)
- HTR2C (5-hydroxytryptamine receptor 2C)
- MSH2 (mutS homolog 2)
- RYR2 (ryanodine receptor 2)
- OXT (oxytocin/neurophysin I prepropeptide)
- AVP (arginine vasopressin)
- KCNQ1 (potassium voltage-gated channel subfamily Q member 1)
- RCAN1 (regulator of calcineurin 1)

Gene set: Emotional Stress
